proteasome assembly
Gallus gallus, Gene Ontology annotations

The aggregation, arrangement and bonding together of a mature, active proteasome complex.

Identifier: GO:0043248
Synonyms: proteasome complex assembly; proteasome maturation
Parent terms: is a protein-containing complex assembly
Child terms with annotated genes: proteasome regulatory particle assembly (3); proteasome core complex assembly (1)
Aspect: biological process
Evidence codes: IBA biological aspect of ancestor; IEA electronic annotation; ISS sequence or structural similarity

Genes annotated directly (3):
- ADRM1 (adhesion regulating molecule 1): involved in, IEA; ISS
- POMP (proteasome maturation protein): involved in, IEA; IBA
- PSMG2 (proteasome assembly chaperone 2): involved in, IBA

Genes annotated directly: involved in, IEA (8):
SHFM1, PSMG1, PSMD11, A0A8V0ZB43, PSMG4, ECPAS, PSMD5, OTUD6A

Further genes annotated to more specific terms (2):
- PSMD10 (proteasome 26S subunit, non-ATPase 10)
- PSMD9 (proteasome 26S subunit, non-ATPase 9)
